Organism: Homo sapiens
Source: Harmonizome dataset GeneSigDB Published Gene Signatures
Set type: PubMedID
Association: gene-PubMedID associations by PubMedID of publication reporting gene signature
Measurement: association by data aggregation

Genes (59):
- AADAT (aminoadipate aminotransferase)
- AGR2 (anterior gradient 2, protein disulphide isomerase family member)
- ALOX12 (arachidonate 12-lipoxygenase, 12S type)
- ANXA1 (annexin A1)
- ANXA8 (annexin A8)
- ARPC3 (actin related protein 2/3 complex subunit 3)
- AZGP1 (alpha-2-glycoprotein 1, zinc-binding)
- CBR3 (carbonyl reductase 3)
- CDA (cytidine deaminase)
- COL4A2 (collagen type IV alpha 2 chain)
- CRABP2 (cellular retinoic acid binding protein 2)
- CREB3L1 (cAMP responsive element binding protein 3 like 1)
- CRIP1 (cysteine rich protein 1)
- CSTA (cystatin A)
- CSTB (cystatin B)
- CXCL3 (C-X-C motif chemokine ligand 3)
- CYBA (cytochrome b-245 alpha chain)
- ECM1 (extracellular matrix protein 1)
- EMP1 (epithelial membrane protein 1)
- FDXR (ferredoxin reductase)
- FOXA3 (forkhead box A3)
- GDF15 (growth differentiation factor 15)
- GJB1 (gap junction protein beta 1)
- GPX3 (glutathione peroxidase 3)
- HGD (homogentisate 1,2-dioxygenase)
- INSR (insulin receptor)
- KRT1 (keratin 1)
- KRT4 (keratin 4)
- KRT6A (keratin 6A)
- KRT8 (keratin 8)
- LAMC2 (laminin subunit gamma 2)
- LGALS7 (galectin 7)
- LTA (lymphotoxin alpha)
- LY6G6C (lymphocyte antigen 6 family member G6C)
- LYZ (lysozyme)
- MAFG (MAF bZIP transcription factor G)
- MAL (mal, T cell differentiation protein (MAL blood group))
- NEDD9 (neural precursor cell expressed, developmentally down-regulated 9)
- NFRKB (nuclear factor related to kappaB binding protein)
- NR0B2 (nuclear receptor subfamily 0 group B member 2)
- PAX9 (paired box 9)
- PDGFA (platelet derived growth factor subunit A)
- PGD (phosphogluconate dehydrogenase)
- PNPLA2 (patatin like domain 2, triacylglycerol lipase)
- PPL (periplakin)
- PSMB8 (proteasome 20S subunit beta 8)
- RARG (retinoic acid receptor gamma)
- RELN (reelin)
- S100A2 (S100 calcium binding protein A2)
- SERPINB3 (serpin family B member 3)
- SERPINH1 (serpin family H member 1)
- SPRR2C (small proline rich protein 2C (pseudogene))
- ST3GAL4 (ST3 beta-galactoside alpha-2,3-sialyltransferase 4)
- SULT2B1 (sulfotransferase family 2B member 1)
- TCEAL1 (transcription elongation factor A like 1)
- TNFRSF10C (TNF receptor superfamily member 10c)
- TPD52L2 (TPD52 like 2)
- TRIM29 (tripartite motif containing 29)
- VAT1 (vesicle amine transport 1)

Set: 16449976-Table1
Study: PMID:16449976
Link: http://genesigdb.org/genesigdb/signaturedetail.jsp?signatureId=16449976-Table1
